GO term: positive regulation of cartilage development
Species: Bos taurus
Database: Gene Ontology annotations
Description: Any process that increases the rate, frequency, or extent of cartilage development, the process whose specific outcome is the progression of the cartilage over time, from its formation to the mature structure. Cartilage is a connective tissue dominated by extracellular matrix containing collagen type II and large amounts of proteoglycan, particularly chondroitin sulfate.
Identifier: GO:0061036
Parent terms: is a positive regulation of developmental process; is a positive regulation of multicellular organismal process; is a regulation of cartilage development
Regulates: positively regulates cartilage development
Child terms with annotated genes: positive regulation of chondrocyte differentiation (8)
Aspect: biological process
Evidence codes: IEA electronic annotation; ISS sequence or structural similarity

Genes annotated directly (4):
- BMP10 (bone morphogenetic protein 10): involved in, IEA
- SCX (scleraxis bHLH transcription factor): involved in, ISS
- SOX9 (SRY-box transcription factor 9): involved in, IEA
- GDF2 (growth differentiation factor 2): involved in, IEA

Further genes annotated to more specific terms (7):
SMAD3 PKDCC LOXL2 HOXA11 SMAD7 GDF5 GDF6
